positive regulation of apoptotic process
Drosophila melanogaster, Gene Ontology annotations

Any process that activates or increases the frequency, rate or extent of cell death by apoptotic process.

Identifier: GO:0043065
Synonyms: up regulation of apoptosis; up-regulation of apoptosis; upregulation of apoptosis
Parent terms: is a regulation of apoptotic process; is a positive regulation of programmed cell death
Regulates: positively regulates apoptotic process
Child terms with annotated genes: positive regulation of glial cell apoptotic process (1); positive regulation of neuron apoptotic process (10); positive regulation of compound eye retinal cell apoptotic process (1); positive regulation of apoptotic process involved in development (9); positive regulation of apoptotic signaling pathway (5)
Aspect: biological process
Evidence codes: IBA biological aspect of ancestor; IDA direct assay; IEA electronic annotation; IGI genetic interaction; IMP mutant phenotype; ISS sequence or structural similarity

Genes annotated directly (37):
- aos (argos): involved in, IMP PMID:17055987
- azot (ahuizotl): involved in, IMP PMID:25601460
- BNIP3 (BNIP3): involved in, IEA; IBA
- bsk (basket): acts upstream of, IGI with Tak1 PMID:36858008
- Cbl (Cbl proto-oncogene): acts upstream of, IDA PMID:18197257
- CG32202 (uncharacterized protein): involved in, IBA
- CycE (Cyclin E): involved in, IMP PMID:17055987
- Den1 (Deneddylase 1): involved in, IGI with hid PMID:21145488; IGI with rpr PMID:21145488
- Der-1 (Derlin-1): involved in, IMP PMID:25255315
- E2f1 (E2F transcription factor 1): involved in, IMP PMID:21856777; IMP PMID:29207260
- EcR (Ecdysone receptor): acts upstream of, IMP PMID:18594514
- egr (eiger): acts upstream of, IMP PMID:36858008
- ex (expanded): involved in, IGI with Mer PMID:16341207; IMP PMID:16996265
- ft (fat): involved in, IMP PMID:16996265; IMP PMID:17045801
- grim (grim): involved in, IDA PMID:15107838
- hid (head involution defective): involved in, IDA PMID:15107838; IMP PMID:16485033; IDA PMID:18166655; IMP PMID:19100727
- hpo (hippo): involved in, IMP PMID:12941273; IMP PMID:14502294; IMP PMID:14502295; IBA
- hppy (happyhour): involved in, IMP PMID:21267071
- HtrA2 (HTRA2-related serine protease): involved in, IDA PMID:17557079; IMP PMID:17557079; IBA; IEA
- IKKepsilon (I-kappaB kinase epsilon): involved in, IMP PMID:16887178
- kibra (kibra): involved in, IMP PMID:20159600
- Lkb1 (Lkb1 kinase): involved in, IDA PMID:16273080
- lncRNA:Hsromega (Heat shock RNA omega): involved in, IGI with Dcp-1 PMID:19737742; IGI with rpr PMID:19737742; IGI with grim PMID:19737742; IGI with Dronc PMID:19737742; 1 more
- Mabi (Mabiki): involved in, IMP PMID:24671768
- Mer (Merlin): involved in, IGI with ex PMID:16341207
- nopo (no poles): involved in, IMP PMID:21844890
- pnut (peanut): involved in, IDA PMID:17456438
- Pten (Phosphatase and tensin homolog): acts upstream of, IMP PMID:10556061
- rdx (roadkill): involved in, IGI with egr PMID:19164706
- rpr (reaper): involved in, IDA PMID:15107838; IDA PMID:17557079
- sav (salvador): involved in, IMP PMID:12202036; IBA
- Septin1 (Septin 1): involved in, IDA PMID:17456438
- spoon (spoonbill): acts upstream of, IMP PMID:36858008
- synr (sayonara): involved in, IMP PMID:36727601
- Traf4 (TNF-receptor-associated factor 4): acts upstream of, IMP PMID:14585960
- Tspo (Translocator protein): involved in, IMP PMID:24977274
- wts (warts): involved in, IGI with sav PMID:12202036; IBA

Genes annotated directly: involved in, ISS (4):
CG9231, PDCD-5, SCCRO3, sigmar

Further genes annotated to more specific terms (23):
Abd-B Atg1 Atg13 Clbn Damm Dark Dcp-1 Decay Dfd Dp Dredd Drice Dronc Erasp fwe mir-277 morgue N Pi3K59F Recs1 RpS3 Strica TER94
